HES5 (hes family bHLH transcription factor 5)
Homo sapiens, ChEA3 tissue library, pancreas

Content: genes co-expressed with the factor in samples of this tissue

Co-expressed genes (300):
NEUROD4, POU3F2, SOX3, DBX1, UNCX, HOXD4, POU3F4, FAM181A, POU3F3, HOXD3, CRB2, GSX2, NEFL, SOX1, NCAN, RFX4, AC009336.19, VANGL2, DPYSL5, PAX3, SEMA5B, SLC6A5, HOXD1, CELSR2, NHLH1,
CAMKV, CNTN2, FGFBP3, LRRC4B, NEUROG1, IGDCC3, MSI1, SALL1, PCDH19, CNTFR, STMN4, CDKN1C, TUBB2B, GFRA1, SOX2, MPPED1, PHF21B, NELL2, NDNF, SDK2, SCRT2, WSB1, LRCH2, ZMYM3, RCOR2,
FAM171A2, GPR50, MARCKS, RP11-216N14.5, RP11-325K19.6, HOXA4, LBX1, SLIT1, LLGL1, FAM131B, NHLH2, HOXC4, GFRA3, BRSK1, CPZ, RPRM, NRARP, MEGF10, OR5M3, NRXN3, TLX3, P2RX3, TFAP2B, FNDC5, ADGRB2,
C2CD4C, LHX5, ZIC1, SP8, BCAM, BTG2, HOXB1, IGF2, RP11-815I9.3, AC138647.1, SOX21, RP11-344E13.1, HS6ST2, TMEM178A, C2orf69P3, OTP, CARTPT, PTPRZ1, CRABP1, HOXC5, RP11-364B14.3, MEX3B, DCX, ELFN1, RHBDL3,
SPSB4, GPM6B, CASKIN1, PTPRS, CBARP, AUTS2, IGFBP2, DMRT3, IRF2BPL, IER2, SOX11, GDF3, EGR1, GPC4, PBXIP1, HES1, PPP1R2P4, TTYH1, GPC2, PPP2R3B, IGDCC4, HES6, ARID3A, LRAT, KDM6B,
SETD5, MOXD1, SAT1, CECR2, KCNT2, PLD3, MAF, WDR86, CADM3, FOXB1, PROC, AC096582.8, FRZB, LRRN1, ROBO3, NPW, EFS, HES4, GOLGA2P10, KCNH8, TMEM190, RAD1P2, BHLHE23, RP11-179G8.1, HOXA5,
MYCL, PPP1R3B, GRIN3B, NES, HOXA1, MEIS3, GTF2IP1, PPP6R2P1, CXXC4, RP5-961K14.1, PNMA3, LCN9, RP11-104C4.4, HS3ST4, ARK2C, BRSK2, TXNIP, NKX1-1, IFT140, RP11-433A19.2, FREM2, PTCH1, BOC, PHOX2B, FIGNL2,
CSN1S1, CADM4, NLGN2, CYP4F27P, DOT1L, ARX, SERPINF2, FTCD, F7, PRKAB2, PRR5-ARHGAP8, P2RX4, MKRN4P, NPAS4, JPH3, FGF11, TLCD4, GALNT16, NEUROG2, TLCD3B, PRKCG, SBK1, LRRC73, EFNB3, KCNH6,
NACAD, WNT6, NINL, GREB1, EBF4, HOXB2, GSTA3, MYCN, TMEM47, KLHDC8B, SLC15A2, BMP3, CRISPLD1, APC2, ATF3, C17orf107, KLF2P1, CACNG7, HIF3A, FAR2P1, PURG, EMID1, GNG3, FAM219A, ACVR2B,
LY6H, AC104131.1, SLITRK2, NOVA2, MAGED4, EVX2, VPS37D, RP4-669L17.8, NR2F6, RNF44, SHROOM2, GAREM2, ENPP7P13, CCDC136, FTH1P19, HAPLN2, RARB, CIMIP2B, HIC2, DENND2A, COL4A5, RP11-580J4.1, FZD2, OVGP1, LL22NC03-24A12.9,
POU4F1, FOXA2, PTPRD, PLP1, ZNF764, NOTCH1, FAR2P4, FGD1, FOXP4, DRC1, OR5AW1P, RBM46, TTLL10, PLCL1, PLPPR3, MSL1, CRELD1, STOX2, AFDN, OR8X1P, SSC4D, H1-10, ZSCAN18, RP11-903H12.5, DLL1,
ZFP36L1, SMTNL2, MID1IP1, ADGRL3, CBLIF, NYAP1, PBX2, CNGA4, TEX26, GPR173, SHD, SERPINF1, LHFPL1, ELAVL2, TRAV28, DTX4, MAP3K19, KCNN1, HNRNPA0, KLHL13, CLIC5, RP11-656G20.1, CCDC120, DUSP15, MAGED4B
